# regulation of DNA damage checkpoint

Organism: Rattus norvegicus
Source: Gene Ontology annotations
Aspect: biological process
Evidence codes: IBA biological aspect of ancestor; IEA electronic annotation; ISO sequence orthology; ISS sequence or structural similarity

Any process that modulates the frequency, rate or extent of a DNA damage checkpoint.

Genes annotated directly (11):
- Cry1 (cryptochrome circadian regulator 1): involved in, ISS; ISO
- Cul4a (cullin 4A): acts upstream of or within, ISO
- Etaa1 (ETAA1 activator of ATR kinase): involved in, ISO
- Fbxo4 (F-box protein 4): acts upstream of or within, ISO
- Fem1b (fem-1 homolog B): involved in, ISS; IEA; ISO
- LOC134486336 (ewing's tumor-associated antigen 1 homolog): involved in, ISO
- Nek1 (NIMA-related kinase 1): involved in, IEA; ISO
- Rfwd3 (ring finger and WD repeat domain 3): involved in, ISO
- Rnaseh2b (ribonuclease H2, subunit B): acts upstream of or within, ISO
- Rpa2 (replication protein A2): involved in, ISS; ISO
- Wdr76 (WD repeat domain 76): involved in, IBA

Further genes annotated to more specific terms (6):
- Ppp1r10 (protein phosphatase 1, regulatory subunit 10)
- Map3k20 (mitogen-activated protein kinase kinase kinase 20)
- Chek2 (checkpoint kinase 2)
- Brd4 (bromodomain containing 4)
- Tti1 (TELO2 interacting protein 1)
- Ccar2 (cell cycle and apoptosis regulator 2)

Identifier: GO:2000001
Parent terms: is a regulation of cellular response to stress; is a regulation of cell cycle checkpoint
Regulates: regulates DNA damage checkpoint signaling
Child terms with annotated genes: regulation of mitotic DNA damage checkpoint (2); negative regulation of DNA damage checkpoint (3); positive regulation of DNA damage checkpoint (3)
